Organism: Homo sapiens
Source: Harmonizome dataset Pathway Commons Protein-Protein Interactions
Set type: interacting protein
Association: protein-protein associations from low-throughput or high-throughput protein-protein interaction data
Measurement: association by data aggregation

Genes (1719):
AAK1, AAMP, ABCD3, ABHD12, ACACA, ACADM, ACAT1, ACOT8, ACOX1, ACSL4, ACSS2, ACTA2, ACTB, ACTBL2, ACTG1, ACTG2, ACTL6A, ACTN1, ACTN4, ADNP, ADRM1, AFG3L2, AGL, AGO1, AGO2,
AGO3, AGR2, AGRN, AHCY, AHNAK, AHSA1, AIFM1, AIMP1, AIMP2, AKAP1, AKAP8, ALB, ALDH1B1, ALDH2, ALDH3A2, ALDH9A1, ALDOA, ALDOC, ALG1, ALYREF, AMPD1, ANGPT2, ANK2, ANKAR, ANKFY1,
ANKRD23, ANP32A, ANP32B, ANPEP, ANXA1, ANXA11, ANXA2, ANXA4, ANXA7, AP1B1, AP2A1, AP2B1, AP2M1, AP3D1, AP3S1, APOB, APOBEC3B, ARCN1, ARF1, ARFGEF2, ARG1, ARHGAP1, ARHGAP21, ARHGDIB, ARHGEF6,
ARL8A, ARNT, ARPC5L, ARR3, ARRB1, ARRB2, ASAH1, ASPH, ATAD3A, ATG16L1, ATG3, ATG4A, ATG4B, ATG5, ATG7, ATP1A1, ATP1A2, ATP1B3, ATP2A2, ATP5F1A, ATP5F1B, ATP5F1C, ATP5F1D, ATP5MF, ATP5MG,
ATP5MK, ATP5PB, ATP5PD, ATP5PF, ATP5PO, ATP6V1B2, ATP6V1G2, ATP6V1H, ATXN10, ATXN2L, AUP1, AURKA, AURKB, AZGP1, AZI2, BABAM2, BAG2, BAG3, BAG4, BAG6, BASP1, BAX, BCAP31, BCAS2, BCKDHA,
BCL2L2-PABPN1, BCLAF1, BEND5, BIN1, BLM, BMP2K, BMS1, BOLA2, BPNT1, BRCA1, BRIX1, BSG, BTAF1, BUB3, BYSL, BZW1, BZW2, C11orf58, C18orf32, C1QBP, C1QTNF9, C3, C8orf33, CAB39, CAD,
CALB1, CALCOCO2, CALM1, CALML5, CALR, CALU, CAMK1D, CAMK2D, CAMK2G, CAMKK2, CAND1, CANX, CAPG, CAPN1, CAPRIN1, CAPZA1, CAPZA2, CAPZB, CARM1, CASP3, CAT, CAVIN1, CAVIN3, CBR3, CBS,
CCDC124, CCDC22, CCDC47, CCDC85C, CCDC86, CCNT1, CCT2, CCT3, CCT4, CCT5, CCT6A, CCT7, CCT8, CD9, CDC42, CDC5L, CDIPT, CDK13, CDK2, CDK3, CDK4, CDK7, CDSN, CEP290, CEPT1,
CES2, CFL1, CHCHD2, CHCHD3, CHCHD6, CHD4, CHLSN, CHMP2A, CHORDC1, CHP1, CHTOP, CHUK, CIRBP, CIZ1, CKAP4, CKB, CKM, CKMT1A, CLIC1, CLINT1, CLNS1A, CLPB, CLPP, CLPX, CLTA,
CLTB, CLTC, CLTCL1, CMAS, CNN3, CNP, CNTNAP2, COA6, COASY, COG1, COG4, COG6, COL8A1, COPA, COPB1, COPB2, COPE, COPG1, COPG2, COPRS, COPS2, COPS3, COPS4, COPS5, COPS6,
COPS7A, COPS7B, COPS8, COPZ1, COX17, COX4I1, COX5A, COX6C, COXFA4, CPLX1, CPNE1, CPSF1, CPSF2, CPSF6, CPSF7, CPT1A, CPT2, CREBBP, CRISPLD2, CRKL, CSE1L, CSNK1A1L, CSNK2A1, CSNK2A2, CSNK2B,
CSTA, CSTB, CSTF3, CTCF, CTNNA1, CTNND1, CTPS1, CTSA, CTSD, CTTN, CUL1, CUL2, CUL3, CUL4A, CUL4B, CUL5, CYB5B, CYB5R3, CYFIP1, CYP2C8, CYP4Z2P, DAD1, DAP3, DARS1, DAZAP1,
DBN1, DCAF1, DCD, DCLRE1B, DCTN2, DDA1, DDAH1, DDB1, DDOST, DDR1, DDRGK1, DDX1, DDX17, DDX18, DDX20, DDX21, DDX24, DDX27, DDX28, DDX3X, DDX47, DDX5, DDX50, DDX54, DDX56,
DDX6, DEK, DENND3, DGAT2L7P, DGKE, DGKZ, DHCR24, DHCR7, DHRS7, DHRS7B, DHX15, DHX30, DHX36, DHX57, DHX8, DHX9, DKC1, DLAT, DLD, DLST, DMAP1, DNAAF4, DNAAF5, DNAJA1, DNAJA2,
DNAJA4, DNAJB1, DNAJC10, DNAJC11, DNAJC13, DNAJC7, DNAJC9, DNM1, DNM2, DOCK7, DOK1, DOK7, DPF2, DPM1, DPY30, DPYSL2, DRC4, DRG1, DSC1, DSC2, DSG1, DSG4, DSP, DST, DSTN,
DTD1, DTYMK, DUT, DYNC1H1, DYNC1I2, DYNC1LI1, DYNC1LI2, DYNLL1, EBNA1BP2, ECH1, ECPAS, EEA1, EEF1A1, EEF1A2, EEF1B2, EEF1D, EEF1G, EEF2, EFHD2, EFTUD2, EGFR, EHD1, EIF2AK2, EIF2AK4, EIF2S1,
EIF2S3, EIF3A, EIF3B, EIF3C, EIF3CL, EIF3D, EIF3E, EIF3F, EIF3G, EIF3H, EIF3I, EIF3L, EIF3M, EIF4A1, EIF4B, EIF4EBP3, EIF4G1, EIF5A, EIF5A2, EIF6, ELAVL1, ELMO1, ELOB, ELOC, EMD,
EMG1, ENO1, ENO2, ENO3, EP300, EPB41L1, EPB41L2, EPDR1, EPHX1, EPPK1, EPRS1, ERC2, ERH, ERLIN2, ESF1, ESYT1, ESYT2, EWSR1, EXOC1, EXOC4, EXOSC1, EXOSC10, EXOSC2, EXOSC3, EXOSC4,
EXOSC5, EXOSC6, EXOSC9, EZR, F7, F8, FAF1, FAM120A, FAM151B, FAM162A, FAM186B, FAM91A1, FANCD2, FANCI, FAR1, FASN, FAU, FBL, FBXO2, FBXO22, FBXO25, FER, FGFBP1, FH, FIG4,
FIP1L1, FKBP4, FKBP8, FLCN, FLG2, FLII, FLNA, FLNB, FLNC, FMR1, FNIP1, FNTA, FNTB, FOXK1, FOXK2, FSCN1, FSD1, FTO, FTSJ1, FTSJ3, FUBP1, FUS, FXR1, FYCO1, G3BP1,
G3BP2, G6PD, GABARAP, GABARAPL1, GABARAPL2, GAK, GANAB, GAPDH, GAR1, GARS1, GART, GCN1, GDI1, GDI2, GEMIN2, GEMIN4, GEMIN5, GFAP, GID8, GIGYF1, GLA, GLMN, GM2A, GMDS, GMPPA,
GMPS, GNAI1, GNB3, GNE, GNL2, GNL3, GOLGA2, GOLGB1, GPA33, GPATCH4, GPC4, GPC6, GPI, GPN1, GPRC5A, GRB10, GRB2, GRSF1, GRWD1, GSK3A, GSK3B, GSN, GSTM1, GSTP1, GTF2F2,
GTF2I, GTF3C1, GTF3C2, GTF3C3, GTF3C4, GTF3C5, GTPBP10, GTPBP4, GUCY2F, GUK1, GYG1, GYS1, H1-0, H1-1, H1-10, H1-2, H1-3, H1-5, H2AC12, H2AC13, H2AC14, H2AC19, H2AC20, H2AC21, H2AC25,
H2AC4, H2AC6, H2AC7, H2AJ, H2AZ2, H2BC13, H2BC15, H2BC17, H2BC21, H4C6, HACD3, HADHA, HADHB, HARS2, HAT1, HAX1, HBA2, HDAC1, HDAC2, HDAC6, HDLBP, HEBP1, HEXIM1, HIRIP3, HLA-B,
HM13, HMGB1, HNRNPA0, HNRNPA1, HNRNPA1L2, HNRNPA2B1, HNRNPA3, HNRNPAB, HNRNPC, HNRNPCL1, HNRNPD, HNRNPDL, HNRNPF, HNRNPH1, HNRNPH2, HNRNPH3, HNRNPK, HNRNPL, HNRNPM, HNRNPR, HNRNPU, HNRNPUL1, HNRNPUL2, HP1BP3, HPRT1,
HPSE, HRNR, HSD17B10, HSD17B12, HSD17B4, HSDL2, HSP90AA1, HSP90AA2P, HSP90AB1, HSP90AB2P, HSP90B1, HSPA1B, HSPA1L, HSPA4, HSPA4L, HSPA5, HSPA6, HSPA7, HSPA8, HSPA9, HSPB1, HSPBP1, HSPD1, HSPE1, HSPH1,
HTATSF1, HUWE1, HYOU1, IARS1, IDS, IGF2BP1, IGF2BP2, IGF2BP3, IGHG1, IGHG2, IGHM, IGKV1-5, IKBKE, ILF2, ILF3, IMMT, IMPDH2, IPO4, IPO5, IPO7, IPO9, IQCB1, IQGAP1, IQGAP2, IQGAP3,
IQSEC1, IRAK1, IRGQ, IRS4, ITCH, ITGA11, ITGB4, JUP, KARS1, KBTBD6, KCNAB1, KCND3, KCNH2, KCTD12, KDM1A, KEAP1, KHDRBS1, KHSRP, KIF5B, KLB, KLC4, KLHL12, KNTC1, KPNA2, KPNB1,
KRT1, KRT10, KRT13, KRT14, KRT15, KRT16, KRT17, KRT18, KRT19, KRT2, KRT24, KRT27, KRT3, KRT31, KRT33B, KRT35, KRT4, KRT5, KRT6A, KRT6B, KRT6C, KRT7, KRT71, KRT73, KRT75,
KRT76, KRT77, KRT78, KRT8, KRT80, KRT82, KRT85, KRT9, KRTCAP2, KTN1, KYAT3, L1RE1, LAMA5, LAMB2, LAMP1, LANCL1, LAP3, LARP1, LARP4, LARP4B, LARS1, LASP1, LBR, LDHA, LDHAL6A,
LEO1, LETM1, LETM2, LGALS3BP, LGALS4, LGALS7B, LGMN, LIMA1, LIN7A, LLGL1, LMAN1, LMAN2, LMNA, LOX, LPCAT2, LRPPRC, LRRC15, LRRC47, LRRC59, LRRK1, LSM2, LTN1, LTV1, LUC7L2, LYAR,
LYPLAL1, LYZ, M6PR, MAD2L1, MAG, MAGED2, MAGT1, MAIP1, MAMDC2, MAP1A, MAP1B, MAP1LC3A, MAP1S, MAP3K11, MAP4, MAP7, MAP7D1, MAPK1, MAPK14, MAPK3, MAPK8, MAPRE1, MARCKS, MARK1, MARK2,
MARK3, MARK4, MARS1, MAT2A, MATR3, MCCC2, MCM2, MCM3, MCM5, MDH1, MDH2, MDM2, MDN1, MED10, MELK, MET, MICU2, MIF, MINPP1, MLEC, MLF2, MLLT11, MMS19, MOB1A, MOB1B,
MOGS, MOV10, MPHOSPH10, MPP2, MRE11, MRM1, MROH1, MRPL12, MRPL15, MRPL16, MRPL17, MRPL18, MRPL40, MRPL41, MRPS11, MRPS12, MRPS14, MRPS15, MRPS17, MRPS18B, MRPS22, MRPS23, MRPS26, MRPS27, MRPS28,
MRPS31, MRPS35, MRPS7, MRPS9, MSH2, MSH3, MSH6, MSN, MSR1, MTA2, MTAP, MTDH, MTHFD1, MTHFD1L, MTPN, MTREX, MVB12A, MVP, MX1, MYBBP1A, MYC, MYCBP2, MYH10, MYH11, MYH14,
MYH9, MYL12A, MYL12B, MYL6, MYL6B, MYO1B, MYO1C, MYO1E, MYO1F, MYO6, NAA10, NAA38, NACA, NADSYN1, NAP1L4, NARS1, NASP, NAT10, NBR1, NCAPD3, NCBP1, NCKAP1, NCOA5, NCOA7, NDUFA13,
NDUFA5, NDUFA8, NDUFAF3, NDUFAF4, NDUFS3, NDUFS7, NEDD4, NEFM, NEK1, NEK9, NFKB1, NIF3L1, NIP7, NIPSNAP1, NIPSNAP2, NKRF, NKTR, NME1, NOA1, NOC2L, NOC3L, NOC4L, NOLC1, NOM1, NOMO3,
NONO, NOP10, NOP14, NOP16, NOP2, NOP53, NOP56, NOP9, NOS2, NPM1, NQO2, NR2F6, NSMAF, NSUN2, NTPCR, NUAK1, NUCLEOLIN, NUDT1, NUDT16L1, NUDT21, NUDT3, NUMA1, NUP188, NUP205, NUP210,
NUP214, NUP88, NXF1, OAT, OBSL1, OLA1, OSBP, OSBPL8, OXCT1, OXSR1, P4HB, PABPC1, PABPC3, PABPC4, PABPN1, PACS1, PAFAH1B1, PAICS, PAIP2, PARP1, PCBD1, PCBP1, PCBP2, PCMT1, PCNA,
PCP4, PCP4L1, PCYOX1, PDCD4, PDCD6, PDCD6IP, PDHB, PDIA3, PDIA4, PDIA6, PDPK1, PDXK, PEA15, PEBP1, PEF1, PELO, PES1, PFDN2, PFKFB2, PFKFB3, PFKL, PFKM, PFKP, PFN1, PFN2,
PGAM1, PGAM2, PGD, PGGT1B, PGK1, PGRMC1, PGRMC2, PHB1, PHB2, PHGDH, PIGK, PIM1, PIP, PIP4K2C, PKM, PKN1, PKN2, PKP1, PKP3, PLA2G4A, PLCD3, PLEC, PLEK2, PLIN3, PLK1,
PLOD1, PLOD3, PLP2, PLRG1, PLS1, PLS3, PNKD, PNO1, PNPLA6, POF1B, POFUT2, POLDIP2, POLR1A, POLR1B, POLR1C, POLR1F, POLR1G, POLR2A, POLR2C, POLR2E, POLR2H, POLRMT, POP1, POT1, POTEKP,
PPA1, PPIA, PPIB, PPL, PPM1A, PPM1B, PPP1CA, PPP1CB, PPP1CC, PPP1R10, PPP1R12A, PPP2CA, PPP2CB, PPP2R1A, PPP2R1B, PPP2R2B, PPP2R5C, PPP3CB, PPP3R1, PPP6C, PRDX1, PRDX2, PRDX3, PRDX4, PRDX6,
PRH2, PRKAA1, PRKAA2, PRKAB1, PRKAB2, PRKACA, PRKAG1, PRKAG2, PRKAR2A, PRKCA, PRKCD, PRKCI, PRKCSH, PRKCZ, PRKDC, PRMT1, PRMT5, PRPF19, PRPF3, PRPF38B, PRPF39, PRPF4, PRPF6, PRPF8, PRPH,
PRPS2, PRRC2C, PSMA1, PSMA2, PSMA3, PSMA4, PSMA5, PSMA6, PSMA7, PSMB1, PSMB2, PSMB3, PSMB4, PSMB5, PSMB6, PSMB7, PSMC1, PSMC2, PSMC3, PSMC4, PSMC5, PSMC6, PSMD1, PSMD11, PSMD12,
PSMD13, PSMD2, PSMD3, PSMD4, PSMD6, PSMD8, PSME3, PSPC1, PTBP1, PTCD3, PTER, PTK2B, PTPN11, PTRH2, PUF60, PUM3, PURA, PURB, PUS1, PWP1, PYGB, PYGL, QARS, QDPR, QPCT,
RAB10, RAB11A, RAB11B, RAB11FIP5, RAB14, RAB15, RAB1A, RAB1B, RAB21, RAB33B, RAB35, RAB39A, RAB3C, RAB3GAP2, RAB5B, RAB5C, RAB6A, RAB7A, RAC1, RAC2, RAC3, RACK1, RAD21, RAD23A, RAD23B,
RAD50, RAE1, RAN, RANBP1, RANBP2, RANBP3, RANBP6, RANBP9, RANGAP1, RARS1, RASSF1, RASSF5, RBBP4, RBBP6, RBBP7, RBM10, RBM12B, RBM14, RBM15, RBM15B, RBM19, RBM22, RBM26, RBM28, RBM3,
RBM34, RBM39, RBM42, RBM4B, RBMX, RBMXL2, RCBTB1, RCC2, RCN2, RCOR1, RDX, RFC1, RFC2, RFC4, RFC5, RFT1, RNH1, RNMT, RNPS1, RO60, RPF2, RPL10, RPL10A, RPL10L, RPL11,
RPL12, RPL13, RPL13A, RPL14, RPL15, RPL17, RPL18, RPL18A, RPL19, RPL21, RPL22, RPL23, RPL23A, RPL24, RPL26, RPL26L1, RPL27, RPL27A, RPL28, RPL29, RPL3, RPL30, RPL31, RPL32, RPL34,
RPL35, RPL35A, RPL36, RPL37A, RPL38, RPL4, RPL5, RPL6, RPL7, RPL7A, RPL7L1, RPL8, RPLP0, RPLP1, RPLP2, RPN1, RPN2, RPS10, RPS11, RPS12, RPS13, RPS14, RPS15, RPS15A, RPS16,
RPS17, RPS18, RPS19, RPS2, RPS20, RPS21, RPS23, RPS24, RPS25, RPS26, RPS27, RPS27L, RPS28, RPS29, RPS3, RPS3A, RPS4X, RPS5, RPS6, RPS6KA1, RPS6KA3, RPS6KA4, RPS6KA6, RPS7, RPS8,
RPS9, RPSA, RPTN, RRBP1, RRP1, RRP12, RRS1, RSL1D1, RSU1, RTCB, RTRAF, RUVBL1, RUVBL2, S100A11, S100A16, S100A8, S100A9, SACK1H, SACM1L, SAFB, SAFB2, SAG, SAMHD1, SART1, SART3,
SCAMP3, SCHIP1, SCO2, SCP2, SCYL2, SDAD1, SDC3, SDF4, SDHA, SDHB, SEC16A, SEC22B, SEC23A, SEC23B, SEC24A, SEC24B, SEC24C, SEC61A1, SEC61B, SEPTIN2, SEPTIN7, SEPTIN9, SERBP1, SERPINB1, SERPINB12,
SERPINB13, SERPINB2, SERPINB3, SERPINB4, SERPINB6, SERPINH1, SET, SF3A1, SF3B1, SF3B2, SF3B3, SF3B4, SFN, SFPQ, SFXN1, SGPL1, SGTA, SH3BGRL2, SIK2, SIK3, SIN3A, SIRT7, SKIC3, SKIC8, SKP1,
SLC16A1, SLC1A3, SLC1A5, SLC25A1, SLC25A10, SLC25A11, SLC25A12, SLC25A13, SLC25A18, SLC25A3, SLC25A4, SLC25A5, SLC25A6, SLC27A2, SLC37A4, SLC3A2, SLC5A3, SLIRP, SLK, SLTM, SMAD2, SMAD6, SMARCA1, SMARCA2, SMARCA4,
SMARCA5, SMARCB1, SMARCC1, SMARCC2, SMARCD1, SMARCE1, SMC1A, SMC2, SMC4, SMG1, SMN2, SMURF2, SMYD3, SNRNP200, SNRNP27, SNRNP40, SNRNP70, SNRPA, SNRPA1, SNRPB, SNRPB2, SNRPC, SNRPD1, SNRPD2, SNRPD3,
SNRPE, SNRPF, SNRPG, SNX2, SOX15, SP1, SPATA24, SPIN1, SPIN3, SPINDOC, SPR, SPTAN1, SPTBN1, SPTLC1, SQOR, SQSTM1, SREK1, SRP14, SRP68, SRP72, SRP9, SRPK1, SRPRB, SRPX, SRRM2,
SRRT, SRSF1, SRSF10, SRSF11, SRSF2, SRSF3, SRSF4, SRSF5, SRSF7, SRSF9, SSB, SSBP1, SSR1, SSR3, SSR4, ST13, ST13P4, STARD10, STAT1, STAT2, STAT3, STAU1, STBD1, STIP1, STK10,
STK3, STK33, STK38, STK4, STMN1, STOML2, STRAP, STRBP, STRN3, STUB1, STXBP1, SUB1, SUMO1, SUMO2, SUPT16H, SUPT4H1, SURF4, SV2A, SVOPL, SYK, SYN2, SYNCRIP, SYNE1, SYNGR1, SYNJ2BP,
TAB1, TAF1, TAF15, TAGLN2, TALDO1, TANK, TARDBP, TARS2, TBC1D15, TBC1D2B, TBK1, TBKBP1, TCEAL1, TCOF1, TCP1, TECR, TEFM, TENM3, TERF1, TEX10, TF, TFB2M, TFE3, TFG, TFRC,
TGM1, TGM3, THBS1, THOC2, THOC6, THRAP3, THUMPD1, TIA1, TIAL1, TICAM2, TIMM10, TIMM13, TIMM23, TIMM50, TJP1, TKFC, TLN1, TM9SF2, TMC1, TMED1, TMED10, TMED2, TMED7, TMED9, TMEM109,
TMEM160, TMEM205, TMEM33, TMOD3, TMPO, TMX1, TNFRSF1A, TNIK, TNK1, TNK2, TNPO1, TNPO2, TNPO3, TNRC6B, TNS2, TOMM22, TOMM40, TOMM70, TOP1, TP53, TP53BP1, TP53I3, TPI1, TPM3, TPR,
TPT1, TPX2, TRA2A, TRADD, TRAF1, TRAF2, TRAF6, TRAP1, TRIM11, TRIM21, TRIM28, TRIM41, TRIM45, TRMT112, TRMT6, TRMT61A, TRPV4, TSLIG3A, TSLIG3B, TSR1, TSR2, TTBK2, TTC1, TTC39B, TTLL10,
TTN, TUBA1A, TUBA1B, TUBA1C, TUBA3C, TUBA4A, TUBA4B, TUBA8, TUBB, TUBB1, TUBB2A, TUBB3, TUBB4A, TUBB4B, TUBB6, TUBB8, TUFM, TUT4, TWF2, TXN, U2AF1, U2AF2, U2SURP, UBA1, UBA2,
UBA5, UBA52, UBB, UBC, UBE2C, UBE2K, UBE2L3, UBE2O, UBE2V1, UBE3B, UBQLN1, UBR4, UBR5, UBXN1, UCHL1, UFL1, ULK3, UNC45A, UNC80, UPF1, UQCRC1, UQCRC2, USP10, USP11, USP19,
USP34, USP39, USP7, USP9X, UTP14A, UTP23, UTP3, UTRN, VAC14, VAMP2, VAMP3, VAPA, VAPB, VAT1, VCP, VDAC1, VDAC2, VIM, VPS35, VSIG8, VSNL1, VTN, WBP2, WDFY3, WDR11,
WDR26, WDR45B, WDR5, WDR62, WDR77, WRN, WWP1, WWP2, XPO1, XPO5, XPO7, XPOT, XRCC4, XRCC5, XRCC6, XRN2, YAE1, YBEY, YBX1, YBX3, YLPM1, YME1L1, YTHDC2, YTHDF2, YWHAB,
YWHAE, YWHAG, YWHAH, YWHAQ, YWHAZ, ZC3H4, ZC3HAV1, ZC3HAV1L, ZCCHC3, ZCCHC8, ZFP91, ZMPSTE24, ZNF326, ZNF510, ZNF638, ZNF787, ZNG1F, ZRANB2, ZW10

Gene set: NAP1L1
nucleosome assembly protein 1-like 1. This gene encodes a member of the nucleosome assembly protein (NAP) family. This protein participates in DNA replication and may play a role in modulating chromatin formation and contribute to the regulation of cell proliferation. Alternative splicing results in multiple transcript variants encoding different isoforms; however, not all have been fully described. [provided by RefSeq, Apr 2015] (NCBI Entrez Gene Database, 4673)
Link: http://www.ncbi.nlm.nih.gov/gene/4673
